positive regulation of lamellipodium assembly
Bos taurus, Gene Ontology annotations

Any process that increases the rate, frequency or extent of the formation of a lamellipodium, a thin sheetlike extension of the surface of a migrating cell.

Identifier: GO:0010592
Parent terms: is a regulation of lamellipodium assembly; is a positive regulation of plasma membrane bounded cell projection assembly; is a positive regulation of lamellipodium organization
Regulates: positively regulates lamellipodium assembly
Aspect: biological process
Evidence codes: IBA biological aspect of ancestor; IEA electronic annotation; IMP mutant phenotype; ISS sequence or structural similarity

Genes annotated directly (5):
- ACTR2 (actin related protein 2): involved in, ISS
- ACTR3 (actin related protein 3): involved in, ISS
- MSTN (myostatin): involved in, ISS; IEA
- PIK3CA (phosphatidylinositol-4,5-bisphosphate 3-kinase catalytic subunit alpha): involved in, IMP PMID:11038173
- RAC2 (Rac family small GTPase 2): involved in, IBA

Genes annotated directly: involved in, IEA (8):
- AVIL (advillin)
- ARPC2 (actin related protein 2/3 complex subunit 2)
- WASF2 (WASP family member 2)
- TWF2 (twinfilin actin binding protein 2)
- NCKAP1 (NCK associated protein 1)
- PLCE1 (phospholipase C epsilon 1)
- CYFIP1 (cytoplasmic FMR1 interacting protein 1)
- WNT1 (Wnt family member 1)
